Organism: Drosophila melanogaster
Source: Gene Ontology annotations
Aspect: biological process
Evidence codes: IMP mutant phenotype; TAS traceable author statement

Genes annotated directly (5):
- pyr (pyramus): involved in, IMP PMID:19158183
- Ubx (Ultrabithorax): involved in, IMP PMID:12223408
- twi (twist): involved in, TAS PMID:12027434
- ths (thisbe): involved in, IMP PMID:19158183
- abd-A (abdominal A): involved in, IMP PMID:12223408; IMP PMID:12397110

GO term: mesodermal cell fate specification
The cell fate determination process in which a cell becomes capable of differentiating autonomously into a mesoderm cell in an environment that is neutral with respect to the developmental pathway; upon specification, the cell fate can be reversed.
Identifier: GO:0007501
Synonyms: mesoderm cell fate specification
Parent terms: is a cell fate specification; part of mesodermal cell fate commitment
